Organism: Mus musculus
Source: CellMarker 2.0
Tissue: Muscle
Condition: normal

Marker genes (8):
- Myod1 (myogenic differentiation 1): experiment (PMID 33304744, 34903763)
- Actc1 (actin, alpha, cardiac muscle 1): experiment (PMID 33304744)
- Tnnt3 (troponin T3, skeletal, fast): experiment (PMID 34341534)
- Tnnt1 (troponin T1, skeletal, slow): experiment (PMID 33304744)
- Actal: experiment (PMID 34341534)
- Acta1 (actin alpha 1, skeletal muscle): experiment (PMID 34341534)
- Mylpf (myosin light chain, phosphorylatable, fast skeletal muscle): experiment (PMID 34341534)
- Ttn (titin): experiment (PMID 34903763)

Cell type: Muscle cell, Muscle
Cell Ontology: CL:0000187
Papers: Cell-specific alterations in Pitx32 regulatory landscape activation caused by the loss of a single enhancer. Nature communications 2021 (PMID 34903763) | Atlas of Musculoskeletal Stem Cells with the Soft and Hard Tissue Differentiation Architecture. Advanced science (Weinheim, Baden-Wurttemberg, Germany) 2020 (PMID 33304744) | Computational reconstruction of the signalling networks surrounding implanted biomaterials from single-cell transcriptomics. Nature biomedical engineering 2021 (PMID 34341534)
